dendrite extension
Macaca mulatta, Gene Ontology annotations

Long distance growth of a single dendrite involved in cellular development.

Identifier: GO:0097484
Parent terms: is a neuron projection extension
Aspect: biological process
Evidence codes: IBA biological aspect of ancestor; IEA electronic annotation

Genes annotated directly (5):
- CYFIP2 (cytoplasmic FMR1 interacting protein 2): involved in, IEA
- LLPH (LLP homolog, long-term synaptic facilitation factor): involved in, IBA; IEA
- SH3GL2 (SH3 domain containing GRB2 like 2, endophilin A1): involved in, IEA
- TMEM108 (transmembrane protein 108): involved in, IBA; IEA
- WASF1 (WASP family member 1): involved in, IEA
